cystadenocarcinoma
Homo sapiens, Harmonizome dataset DISEASES Text-mining Gene-Disease Association Evidence Scores

An adenocarcinoma that derives_from epithelial cells originating in glandular tissue, in which cystic accumulations of retained secretions are formed. (Human Disease Ontology, DOID_3111)

Set type: disease
Association: gene-disease associations from automated text-mining of biomedical literature
Measurement: association by text-mining

Genes (273):
TP53, WT1, BRCA1, PPP2R1A, NRAS, KRAS, KRT7, RSF1, BRCA2, AMER1, HRAS, NACC1, ERBB2, CALB2, PAX8, KRT20, ESR1, ARID1A, PTEN, CDKN2A, PIK3CA, PGR, XPO7, PAX2, HNF1B,
MSLN, CLDN3, CCNE1, ANXA4, PTGER4, JCAD, CDH1, UNC45A, CLDN4, LIMS2, SBK1, WT1-AS, DACH2, CDCA7, LIMS3, TFF3, PIP, FBXW7, AFP, PTK6, RAB25, FSCN3, FSCN1, OPCML, CTNNB1,
MUC6, ENDOU, XPOT, NAGK, FSCN2, KRT5, NANOG, HMGA2, NTM, AMHR2, KRT14, GADD45GIP1, NOTCH3, FNTA, MUC1, EDA2R, SLC22A16, FRRS1L, CD86, EPB41L1, NOTCH4, SPOCK2, PTGS2, MSH2, WFDC2,
MMP2, PRKCSH, BUB1, CLDN15, CBARP, CDX2, MUC5B, MSH6, JAG1, PAK1, NDC80, TAF1L, EPCAM, CLDN7, SPON2, MKI67, INHA, PANX2, SKIL, RANBP1, ACVR1C, PRKCI, FOLR1, MUC2, IGF2,
MOCS2, NEU4, CCND1, COL4A5, MUC4, PCBP1, HOXB8, DOCK4, MIB1, DROSHA, MTOR, HOXB5, MBD2, RGCC, SOX2, SPP1, SMARCA5, MCCC1, CDH2, EGFR, SACS, MLH1, ST3GAL1, NFIA, SLC45A3,
IGF2BP1, VEGFA, ESR2, SALL4, ETV6, NFIB, LZTS1, AKT1, AURKA, SERPINB5, TRIM27, CTTN, PDCD4, ZBTB17, CHD4, MN1, ENO2, GYS1, FUT8, EPHB1, NES, TLN1, IGF2BP3, RB1, ECT2,
PDPN, PROK1, BPIFA1, GAGE1, FKBP10, CEACAM6, SCGB2A1, ABCC3, NEU3, PTPA, EFEMP2, NOTCH1, CALM3, CALM2, KRT6B, PDCD5, AURKB, CALM1, CSMD1, NKX2-1, PMS2, MDM2, EIF6, CITED2, GKN2,
LMX1A, THBD, KRT8, RHAG, YWHAB, NFIC, NFIX, SPA17, GAGE12I, DIRAS3, TRIM25, NEU2, CD44, ZMYND10, SLCO4A1, CD207, DLC1, ARHGDIB, MMP7, PSAT1, CD68, HTRA3, SPDEF, FSHR, TYMP,
SYP, S100A1, LYVE1, TOP1, PINX1, BIRC5, CCL25, THBS4, ENO3, MMP16, BRMS1, BRMS1L, SGO1, SFRP1, ZNF217, SATB1, BCAR1, CRABP1, PCNA, BAGE2, AR, ANXA1, DICER1, TNXB, POLK,
PSG9, KITLG, MAML2, PSG8, VCL, SPARC, REG3A, ELP1, SERPINH1, GNRHR, CA9, PADI4, CPN1, IL1R1, NRP1, FST, AMACR, FTL, FTH1, PRSS1, CSH1, LTF, CSH2, KIT, SERPINE1,
MB, KLK3, CSN1S1, TBCE, AKT2, TNXA, DYNC1I2, BCAN, MIRLET7B, DDIT4, ST3GAL4, CALD1, TAF1, DLG3, PPP5C, AZGP1, PPCS, EHF, ABCG2, AGR2, DAB2, GADD45G, PPP2CB
